Organism: Canis lupus familiaris
Source: Gene Ontology annotations
Aspect: biological process
Evidence codes: IEA electronic annotation

Genes annotated directly (1):
- HHEX (hematopoietically expressed homeobox): involved in, IEA

Further genes annotated to more specific terms (1):
- RPL13A (ribosomal protein L13a)

GO term: negative regulation of cytoplasmic translational initiation
Any process that stops, prevents or reduces the frequency, rate or extent of cytoplasmic translational initiation.
Identifier: GO:1904689
Synonyms: down regulation of cytoplasmic translational initiation; down-regulation of cytoplasmic translational initiation; downregulation of cytoplasmic translational initiation
Parent terms: is a negative regulation of translational initiation; is a regulation of cytoplasmic translational initiation
Regulates: negatively regulates cytoplasmic translational initiation
Child terms with annotated genes: negative regulation of formation of translation preinitiation complex (1)
